Set: RAB11FIP5
Species: Homo sapiens
Database: Harmonizome dataset Pathway Commons Protein-Protein Interactions
Description: RAB11 family interacting protein 5 (class I).  (NCBI Entrez Gene Database, 26056)
Link: http://www.ncbi.nlm.nih.gov/gene/26056
Set type: interacting protein
Association: protein-protein associations from low-throughput or high-throughput protein-protein interaction data
Measurement: association by data aggregation

Genes (976):
MYO1C, CHUK, ARRB2, DGAT2L7P, HADHA, YTHDF2, EEF1A2, TRPV4, FTSJ3, HSPA6, ATG7, NAV2, IMPDH2, SNRPA, HSPH1, MAX, HNRNPH2, PML, SPTBN1, SRRM2, DACT1, RPS6, VCP, GFAP, PKP1,
RAD50, SMAD4, MCM4, CDK13, KRT75, NPC1L1, RPRD2, NAP1L1, KANK2, LMNA, NUDT1, TUBB, SMTN, DDX5, KRT6C, ZNF354B, ARG1, SRSF7, RPS19, SEC11C, PTPN6, TSC1, SMARCC2, WEE1, ZNF586,
NIPSNAP1, YWHAG, PJA1, TUBB4B, MIDEAS, PABPC3, FN1, GABARAP, GSTP1, ABCA1, MRPL14, SAMD9L, KRT16, UBA1, RPLP0, SPIN3, USP36, MOV10, LUZP1, HNRNPD, TCOF1, RPL31, SNRNP70, DOK7, RPL36,
CDK3, CSNK1D, SERPINB3, JUP, KRT82, CFAP91, SGO2, LOX, POP4, PSMA3, RPL5, RPL23A, GM2A, CUL3, CSTA, HSPA1L, RPS24, P4HB, CLTA, PHB2, HNRNPDL, BPTF, BAHCC1, RAB11FIP2, KLF10,
SDC3, SPIN1, RANGAP1, KRT3, AGL, SNRNP200, RAB14, TEX2, NCBP1, XRN2, RPL22, CDC26, ACTG2, KYAT3, TENM2, SCYL2, CALR, ADNP, KRT6B, FOXC2, YAF2, ANK2, LARP1, USP48, RPL7,
SRSF10, TMPO, ROCK1, PACS1, PTPN14, SLC25A3, POTEKP, YBX3, LYAR, RPL7A, PFN2, KRT10, ILF2, TNRC6B, CPA1, FAF2, CDV3, ARHGEF7, LBX2, CPNE1, EIF2AK2, EWSR1, MIPEP, NOM1, SPEG,
BOLA2, HSPA4, TFG, PLOD3, MFGE8, NIPSNAP2, DAP3, BUB3, EXOSC3, CAPZB, RPL26L1, RFC2, RTCB, SBNO2, EPC1, PRG4, NEK9, PHB1, ATP6V1G2, UBA5, GTPBP4, ZNF541, MYC, HSP90AA2P, HNRNPR,
TARDBP, SDK1, H2BC21, POLR1F, PLRG1, ZNF106, PRPF6, KRT76, TPH1, RPL18, RPS20, CDK7, KIF12, CAPZA1, MYO1D, EIF2AK4, PSMC1, CLTC, LRCH1, MUC5AC, TUBA4A, UBA52, PPP3CB, RPL21, AIFM2,
DNAJA1, RPP30, RO60, ZZEF1, KRT31, TRPM1, TCP1, GSN, EIF4B, ADAMTS20, FTO, PAIP2, AAMP, RPL13A, FANCM, RCBTB1, XKRX, MAP7D1, DNM1, TUBB1, C1orf116, SUCLG2, RPL12, PRKAR1B, UBTF,
CFL1, TPM4, EEF1B2, ATP5F1C, PLA2G4A, NAA10, HSPA9, NEDD4, HK1, CNOT11, U2AF2, ABCA9, ACTA1, HOXB5, NOP56, YY1, TNPO1, RFC4, NAP1L4, CNMD, PSPC1, WBP2, GEMIN5, POLR1C, TTN,
MAGI1, KRT80, SLC25A5, WDR77, DAZAP1, ARPC5L, DNAJB12, CTPS1, HSP90B1, RFC1, CSF1, PITX2, ACTC1, RTRAF, PRR11, TUBB4A, PRDX4, THRAP3, NUDT21, MRGBP, CPSF2, FOSL2, YBX1, MYBBP1A, MIF,
HNRNPUL1, PFKFB3, MOB1A, RUNX2, EP400, AMOTL2, XRCC6, SNW1, KCNAB1, TRAK1, ATR, IL1B, PTCH2, RANBP2, RFX7, IGF2BP1, OPHN1, POLR2E, MYOCD, HNRNPA0, PLOD1, APLP1, NRXN3, AFDN, SEC24C,
ACTBL2, RPS18, PDLIM4, IKZF2, RPS3A, CSNK2A1, UBR5, AP3D1, EEF2, ERBIN, PALD1, DDX21, RGS3, ATP5F1B, PLOD2, SYNE1, CAVIN3, AJAP1, CSNK1A1L, SQSTM1, ACACA, H4C6, ASPM, SSR4, RCN2,
DHX8, PRP4K, CTNNA1, MUC3A, BSN, HSPE1, MYH10, GFPT1, DLST, CLEC11A, MYL6, HIRA, PPM1A, NCOR1, RAB25, FBL, ATG3, SNRPG, TMEM131L, HADHB, MAP3K1, EPB41L5, DDX3X, RCOR3, YWHAZ,
CHD8, YWHAB, KPNB1, SPATA31H1, MPP2, RPL23, EPRS1, DHX30, ZBTB18, DDX51, STK38, LRP4, CNTN5, RPS23, HSPA4L, PRKCI, MYO18A, RPL13, TUBB2A, XYLT1, RPL8, IRS1, FLNA, LBR, ALB,
USP7, NOC3L, RPL4, RBM28, POLR1B, ACTA2, RBM39, NOP2, NCOR2, CEP170, DHRS2, HNRNPU, TNR, LGALS3BP, C1QBP, LIN7A, ATP6V1D, SNRNP27, DBN1, PCMT1, CAMK2D, CAPZA2, SQOR, SRSF4, AGK,
CEP55, PABPC1, MLH3, DNAJA2, AP2A1, IK, SMC1A, RPL15, CHAF1B, HSPA7, RPS21, CCM2L, ACACB, TSR2, NPM1, SUCLG1, SNRPD1, NFIL3, RPL26, SHE, DOCK9, CLTCL1, DYNC1H1, PHGDH, YAE1,
HAUS1, PRDX3, WDR26, RPS5, FZR1, TUBA8, RIMS2, TRIM45, PRRC2A, RPL19, JUN, INSM1, RPL24, MED12L, PDS5B, GSK3B, HSP90AB1, GPR158, DNAH8, TNFRSF18, NPTX2, NBR1, STIP1, ERH, YES1,
PGD, RPL35, SNRPE, AGPAT1, ZC3H18, EBNA1BP2, RPLP2, NRDC, CCT3, RUNX1, TRIM28, STRBP, RAB11FIP4, MIB1, PPM1B, CROCC, TRIM21, MAP1A, DENND3, IQCE, MFHAS1, KARS1, YWHAH, RPA1, ACAT1,
NUP88, EHHADH, SMARCA5, ITGB4, HNRNPH3, GABARAPL2, RAB1A, KNDC1, DDX47, RRP1B, RRP1, SETX, THOC6, ARRB1, HNRNPM, TMPRSS11A, RBFA, MTPN, HNRNPH1, KIF25, DPM1, MCF2L2, DSG4, MAP1B, H2BC17,
NOLC1, KIF20B, POLR1G, HDAC2, NKTR, SRSF11, KRT14, CACNA1G, PREX2, PRKDC, AHNAK, RPL30, ABRA, PWP1, GPI, BRD10, DYNC1LI1, AP2A2, ANXA2, BCL2L2-PABPN1, RPL10L, PYGL, SPATA31E1, FASN, HNRNPF,
LRP1B, ILF3, SERBP1, ARF6, NAIP, PHF20, RPS3, LCN12, RPL10A, CDSN, CLIC1, CDK5RAP2, POLR1E, HNRNPC, ALPK3, PRDX2, S100A9, SYNCRIP, XDH, ATP5F1A, CBFB, RPL6, DDX17, MICALL2, ARSB,
TTBK2, TUBA3C, NHERF2, LGALS7B, DHX15, CLSTN1, H3-3A, SRSF2, AZGP1, TMEM160, ZNF638, NLRX1, SIPA1L3, EIF4A1, LIMA1, DUSP15, POLR1A, H2AX, RBM34, TIAL1, MAGEB10, PHKA2, EPB41L3, NSUN2, CALD1,
KRT85, PFN1, ERP44, KRT77, CAD, CANX, RPL35A, UQCRFS1, TAF2, AP4B1, WDFY3, PDHA2, SACS, DYNLRB1, FAU, NUP98, PIK3C2A, TNS2, SF3B3, SRSF3, FAM117B, PAK5, MRTFA, ZRANB2, ALDH3A2,
COPRS, RPS7, GTF3C3, ZNF740, RPL14, FRMPD4, BUB1, SNRPF, DDX24, PPIP5K2, RBM4B, RPL34, HSPA1B, SNRPD2, DGKZ, ARID5B, KHSRP, UBB, RAB11B, AP3B2, ACTB, CUL5, DOCK7, SSBP1, RPL10,
H2BC13, PFDN2, AHSA1, FUS, LUC7L2, RBFOX2, SF3B4, SH3RF1, HACD3, H1-1, GAPDH, ELAVL1, TRABD2A, NOP10, SMARCB1, UBC, H1-10, AP2B1, HTATSF1, RAG1, HSPA8, CYBA, CSN2, IGF2BP2, LMO7,
H2AC4, RPTN, CARM1, POLG, SCO2, OTUD4, SMYD4, CHTOP, CTTN, PPP1R12A, GRWD1, UNC80, TRAP1, SDF4, MCCC2, HNRNPK, ATG16L1, RPS4X, RPLP1, DGKE, ATP5PO, KRT33B, PABIR2, C4A, KCNG3,
LANCL1, XRCC5, FASTKD1, CENPF, PURA, DDX1, TIA1, TXN, VIM, CAPN1, OBSCN, MAP3K14, STBD1, ELFN1, BCLAF1, ARHGEF11, PDE4D, PDXK, PRDX1, ZFHX3, CDK11A, DKC1, SEC23B, RPS2, SRPK2,
HSD17B10, OPA1, DCD, RPS15A, IPO5, KEAP1, CDK4, PLEKHH1, USP10, QPCTL, KRT2, KRT13, SF3B1, SSB, RPL3, SDHA, TUBA1A, GTF3C4, CCT6A, RAB11A, RALGAPA1, WIPF1, CLNS1A, TUBB6, SLC25A10,
CDC5L, CSPP1, H2BC14, ABCB8, KRT24, TBC1D2B, MDH2, AHNAK2, SNRPD3, TAF15, POLR3A, HNRNPL, ARR3, ROBO2, IL16, SEC31B, ARHGEF6, NAV3, DOK1, WDR62, U2AF1, PRMT5, CNOT4, MCM3, CTSA,
LEO1, H2AC21, MAP3K7, SAG, ETV3, WWP2, H1-2, KIAA0319, TUT4, TRRAP, DHX58, SMURF2, TUBB3, PKM, KIF26A, TSLIG3A, PPA2, DCAF7, ARID4B, ST6GALNAC6, VAV2, RPS16, AGO2, CAVIN1, SNX19,
TMC1, TDG, MCTP2, ATM, ZC3H7B, CALCOCO2, SRSF1, RPS11, DSP, H2AZ1, FZD10, CSMD2, MPRIP, PDZD2, G3BP1, RRM1, RSL1D1, MYH9, PPP1CC, PEBP1, EXOSC1, NAPG, AGO1, MYL12B, TGM1,
AAK1, RPL27, DNAJC10, DHX36, KMT2A, PDIA6, PADI2, HCFC2, RPL28, PSMD2, ATXN2L, ALYREF, RIN3, IMMT, TUBA1C, DSG1, ITGAL, RPS13, ANLN, LRP11, CPSF6, SMAD3, SEC23A, DUT, ATAD3B,
RPS27L, LGALS1, YWHAE, VSIG8, ABCB1, RPS10, PRPH, HSD17B4, SIK3, EEF1A1, KALRN, CCT7, HYOU1, KRT1, LEMD3, DIP2B, RBMXL2, KRT5, SMARCC1, PDIA3, PAICS, STRAP, HSPB1, DHX9, FERMT3,
HNRNPA1, SF3B2, CTBP1, MAP3K5, NUCLEOLIN, NONO, MYH1, RPS8, LRPPRC, HOXA10, RANBP9, KRT71, IGF2BP3, NUP210, GUCY2F, CDC42EP1, IRGQ, RPS25, PPP2R1A, WDR5, RBM10, RPL11, PRDX6, PPIA, MAST4,
KRT6A, NFKB1, CKB, ARFGAP1, TOP1, ZFYVE9, RBBP4, PRPF38B, SPTAN1, RANBP6, CTR9, BICRA, CALM1, SNRPC, DGKG, LRRC15, SLC25A12, CYP2U1, RAE1, KRT78, SNRPB, G3BP2, MATN4, PRPF19, ATG4B,
TPP1, SMAD2, GRK5, CCT2, PCBP2, TGM3, TBL2, SFPQ, SERPINH1, MTRF1, KRT35, HSP90AA1, PDCD6, HNRNPA3, SRSF5, STAT1, IL4R, PRMT1, KRT9, ARHGAP17, HNRNPAB, GPC6, PABPN1, SHANK2, HSPA5,
TAB1, CENPV, TMOD3, DYRK1A, ETV6, GARS1, DPF2, NOMO2, MARS1, RPS9, ZBTB40, PABPC4, PTBP1, DIRAS2, MAPK1, PHF6, HSPD1, MATR3, ZNF703, ARHGEF12, EEF1G, SPINDOC, YWHAQ, C18orf32, RPN2,
PPP2R3B, EFTUD2, ARHGAP21, FLG2, ENO1, NPR1, CKAP4, TUFM, PUF60, HNRNPA2B1, VPS35, FRMD6, ANKFY1, CTNND1, DENND6B, CLTB, TRA2A, GABRR1, SMC6, CNGA3, ENO2, SMARCA4, BRWD1, LIMS1, RPS17,
SACK1G
